Organism: Homo sapiens
Source: Enrichr library BioPlex 2017
Set type: proteins that physically interact with the named protein or belong to its complex
Resource: http://bioplex.hms.harvard.edu/

Genes (33):
- MAP3K6 (mitogen-activated protein kinase kinase kinase 6)
- TNPO2 (transportin 2)
- MAP3K5 (mitogen-activated protein kinase kinase kinase 5)
- DYM (dymeclin)
- CAND2 (cullin associated and neddylation dissociated 2 (putative))
- BPNT2 (3'(2'), 5'-bisphosphate nucleotidase 2)
- IPO8 (importin 8)
- HOOK2 (hook microtubule tethering protein 2)
- VTI1B (vesicle transport through interaction with t-SNAREs 1B)
- ITGA7 (integrin subunit alpha 7)
- MFAP3 (microfibril associated protein 3)
- TTC17 (tetratricopeptide repeat domain 17)
- ITGB1 (integrin subunit beta 1)
- PXYLP1 (2-phosphoxylose phosphatase 1)
- RANBP6 (RAN binding protein 6)
- HOOK3 (hook microtubule tethering protein 3)
- PIGQ (phosphatidylinositol glycan anchor biosynthesis class Q)
- XPO4 (exportin 4)
- IPO9 (importin 9)
- PDSS1 (decaprenyl diphosphate synthase subunit 1)
- BRAT1 (BRCA1 associated ATM activator 1)
- AKTIP (AKT interacting protein)
- IPO11 (importin 11)
- SIRAL2 (SIR2 antiphage like 2)
- MAP3K15 (mitogen-activated protein kinase kinase kinase 15)
- HOOK1 (hook microtubule tethering protein 1)
- FHIP2A (FHF complex subunit HOOK interacting protein 2A)
- NCAPG (non-SMC condensin I complex subunit G)
- TMEM131 (transmembrane protein 131)
- FHIP1B (FHF complex subunit HOOK interacting protein 1B)
- NF1 (neurofibromin 1)
- SAAL1 (serum amyloid A like 1)
- ITGAV (integrin subunit alpha V)

Gene set: TNFSF13B
